Gene set: BRCT
Species: Homo sapiens
Database: Enrichr library Pfam InterPro Domains
Set type: genes whose proteins contain a domain or belong to a family
Resource: ftp://ftp.ebi.ac.uk/pub/databases/interpro/

Genes (16):
TP53BP1, PARP4, PAXIP1, BARD1, BRCA1, RFC1, PES1, PARP1, MDC1, DNTT, REV1, NBN, IPR001357, CTDP1, MCPH1, LIG4
